C16orf74 (Homo sapiens): relations recorded in MSigDB transcription factor motif sets

C16orf74 has its expression controlled by ATP12A; LEF1; PITX2.